Organism: Homo sapiens
Source: Enrichr library Enrichr Libraries Most Popular Genes
Set type: genes that appear most often in gene set libraries or data types
Resource: http://amp.pharm.mssm.edu/Enrichr

Genes (102):
ABCC8 ABL1 ACTB ACTG1 AKT1 AR ARRB1 ARRB2 BRCA1 CALM1 CDK1 CDK2 CHUK CLPB CLTC CREBBP CSNK2A1 CTNNB1 DDX5 DNM1 EEF1A1 EGFR EP300 ESR1 FLNA
FYN GABARAPL1 GABARAPL2 GAPDH GRB2 GSK3B HDAC1 HNRNPK HSP82 HSP90AA1 HSP90AB1 HSPA1A HSPA8 HTA2 IKBKB IKBKG IRS1 JUN MAP1LC3A MAP3K1 MAP3K3 MAP3K7 MAPK1 MAPK14 MAPK3
MAPK8 MAPT MCM3 MDM2 MYC NFKB1 NFKB2 NFKBIA NPM1 NR3C1 NSMCE3 PAK1 PDCD11 PIK3R1 PRKACA PRKCA PRKCB PRKCD PRKDC PSA1 PTK2 RAF1 RELA RO60 RPL18A
RPS27A RPS3 RPS6KA3 SHC1 SLC2A4 SMAD2 SMAD3 SP1 SPTBN1 SRC SSB1 SSB2 SSE1 STAT1 STAT3 TAF1 TP53 TRIM21 UBA1 UBC URA2 USP7 VIM YDJ1 YWHAB
YWHAG YWHAZ

Gene list: PPI Hub Proteins
